Organism: Homo sapiens
Source: ChEA3 tissue library, fibroblast
Content: genes co-expressed with the factor in samples of this tissue

Co-expressed genes (300):
AMMECR1L TMEM273 RPS4XP3 AP000357.4 UBE2M MUC5B ATG4A ANKFN1 RP11-112J1.1 PLA2G5 TMEM233 GOLGA8G RP11-34P1.1 ZC3H8 A1CF TAF1 CALCB GPAT3 ALG3 RP11-435I10.4 INO80B PLA2G10 RIMKLA RASD2 ZNF605
FUT2BP CNOT6 C1orf94 PAPOLB MPPE1 USP3 HMGB1P8 ADAM29 INTS3 CABLES2 RP11-133K1.1 RPL15P2 CFAP74 GOSR2 WNT7B POLD4 SMARCD3 CLGN KCNJ10 C1orf159 TARM1 GLIS1 RP11-819M15.2 PDE4C COX15
RP11-74C1.2 ZNF701 COX6A1P2 LUC7L RP11-111H13.1 ERMN HAP1 RP11-297L17.6 BORCS7 SFPQ KCNJ12 C22orf39 EIF1AXP1 CTD-2528L19.3 EOLA2 PAQR7 FBXL8 FAH SPOP MBD3 RP11-864N7.2 TPRN MT1F CSRP3 PRKAG2
CSF3R PLD4 RP11-889L3.1 SAP130 TCEAL4 GOT1 PPHLN1 SLC18B1 KCTD19 FNBP1 CYP3A43 POLR3E TTC8 RUNDC1 RP11-15G8.1 ACOT7 CSAD LPP GPX2 RP11-153I24.5 ATG10 VTI1A RPS27A USP6 PFAS
SESN2 LIMCH1 RIOK3 WBP4 FASTKD5 ZNF619 ZBED3 FUT9 RAB3IP PALB2 MRTO4 NDRG2 RAB1B FPR1 RPL10AP6 AURKA SAT2 DND1 ATP6V0D1 ZFYVE19 SLC35E4 SNX20 TTC22 GTF2IP11 ZNF503
SUN3 YY1AP1 DNAAF4 ISL1 WFDC8 CTD-2521M24.4 FBXO24 CCDC9B YY2 ISG20L2 RNF181 RNF39 CD2AP ENGASE ZRANB1 ALDOC SMUG1 RP13-130D24.1 MND1 AGMO STK16 NIP7 NTPCR TSEN15 RTN4
BICDL1 MRPS25 MYCBPAP RUNDC3A CABP4 FABP7 BICD2 CCDC162P SFR1 SAP30 CALCRL KRT42P PRAM1 PGAM1 PDZD2 TCP1 CABP7 FCN1 ABHD17B MVB12A RUSC1 PHLDB3 EIF1AX GPAM PDE7A
GREB1 WTIP RUMY2 BNIP3P37 FAM216B XIAP COX7C BCAS4 SDHAP1 UBL5 PLEKHG3 LST1 TRAPPC2L RP11-252A24.2 PEX5L AC012454.4 STK4 MRPL47 RBM5 CDC50B RBPJ LIMS3 LBR LRRC28 UBXN11
SPRTN KCNN3 ERN2 DNAH17 SPG21 GPR82 PFN1P2 WIPF1 LINC03042 MIS18BP1 ETS1 SCAND2P KIF4A BAG5 RPUSD3 SUDS3 MAP1LC3C UROD NDUFV1 RAB21 DDIT3 ANKS6 GSTT1 MIS18A RUMY1
CCDC198 IPO5P1 IDH3B ALKBH3 DRG2 METRN DNAJC11 SLC30A3 HDDC3 RHOXF2B SLC22A5 RP11-12A20.7 RPL12P38 SSBP2 TRMT10B INCENP COPZ1 CCNF CIAO3 DNAH10OS MSI1 SREK1 KCNQ3 KBTBD12 CFAP97D1
AMN1 CCNB3P1 NMT2 RAB5IF SGF29 MED1 COX5A PHYHD1 SLC13A5 MYO5C ANO8 RP11-49K24.6 POU6F1 CBX5 LRRC47 DNAJC22 NOP14 SHROOM4 ADO SMG1P7 SKA1 KLHDC2 FSAF1 CYP4B1 DCAF7
SPECC1L RPL32P3 MAP3K9 TERB1 STOML1 TDRD12 TFRC RP11-61L23.2 ANKRD42 PLEKHA1 RAB31 TMEM145 FRMPD1 TUBA4A SAMD1 PPP2R3B LYRM4 CLCN3 RPS3AP44 RP11-331G2.6 RNF146 PEAK3 GSTM1 POTEI DNAJC7

Transcription factor: ZNF536 (zinc finger protein 536)
